Gene set: Human rhinovirus A33 1C
Species: Homo sapiens
Database: Enrichr library Virus-Host PPI P-HIPSTer 2020
Set type: human proteins that interact, or are predicted to interact, with a virus or viral protein
Resource: http://phipster.org/

Genes (38):
APP, BAG3, BRCA1, C4BPB, CD55, CD8A, CFH, CFHR1, CFHR2, CFHR3, CFHR4, CFHR5, CSMD1, CSMD2, CSNK2A1, EP300, ESR1, FBLN7, FN1, GRB2, ICAM1, NPM1, SELP, SFN, SRC,
SRPX, STAT1, STAT3, SUMO2, SVEP1, VCAM1, VSTM2B, YWHAB, YWHAE, YWHAG, YWHAH, YWHAQ, YWHAZ
